# ZNF57 (zinc finger protein 57)

Organism: Homo sapiens
Source: ChEA3 tissue library, hematopoietic
Content: genes co-expressed with the factor in samples of this tissue

Co-expressed genes (300):
RP11-326L17.1, OR1L8, RP4-673D20.3, ASS1P12, TRIM60P3Y, SLCO1B7, AC005522.6, KRT18P31, RP11-510M2.7, MYH6, ANKRD35, BMP15, SLC67A1-AS, SNX25P1, NCOR1P2, TCAP, RP11-136H13.2, BTD, RPSAP14, RP11-54C4.2, AC136612.1, EIF4HP2, SLC25A6P3, RP11-54I5.1, ITIH2,
RP11-382B18.3, RP11-116B19.2, SEMA4G, HSPD1P9, METTL8P1, RP11-93K22.1, PGPEP1L, TERF1P5, RP11-571F15.2, ZFPM2, CYP2S1, FTLP8, ADGRL3, RBP2, CREB3, AC098824.6, RP11-351N4.4, RP11-618N24.1, RP1-179P9.3, RACK1, LAIR2, PTP4A2P1, JAKMIP2, ZNF671, RPL35AP23,
DASS-161H22.6, HEXA, WDR77, PCNPP5, ATP6V1G2-DDX39B, TRBV28, RP11-601I15.1, RP11-545J16.1, RP11-231C14.6, RP1-182O16.2, RP11-419M24.5, GPX7, ATRAID, CCL3L3, CD4, RP11-219G10.1, LRP5L, AC006355.3, OR2W3, ARRDC2, RPS19P3, NT5DC4, SDHAP3, RPL23AP63, CHRNB3,
UBE2FP1, POLR1HASP, RPL23AP46, TP53TG3B, EEF1A1P39, PPFIA3, RP13-104F24.3, HNRNPA1P72, LRRC9, CCDC51, RPS20P5, VTCN1, LANCL3, HLA-DRB5, MIA2, AAR2, OR1A2, MTHFSD, GYG1P1, TMED6, AC069282.6, TTC39DP, NUDT2, SLAMF6P1, NUP93,
GAN, BGLAP, CIAO2B, DHX40P1, PRICKLE4, RP11-157D18.2, TP53AIP1, CSGALNACT2, ROBO4, MCCC2, RP11-85G20.1, RAB40B, TIPE2, RP11-356O22.4, PTPRC, MRPL9, RP11-382N13.1, AP4B1, BBS4, DOCK1, KIF4CP, MRRFP1, ELP5, C1QBPP2, TMPRSS6,
ZNF141, AC171558.3, RP11-562I5.2, RPS3AP15, SNUPN, SPX, FAT2, AC074338.4, ACOX3, CAMK2N2, RP11-134G8.6, ZNF211, NANOGP9, FTLP10, IL16, PIGC, KCTD9P3, PARP14, AC010904.1, SPSB2, INVS, LLNLF-173C4.1, AC004941.5, AC104651.2, R3HCC1,
RPL7AP3, RP11-759F5.1, AMPD3, A2M, COX6B1P1, APH1B, ALKBH5, CYCSP38, MDP1, PUM3, KRT18P2, RBM19, TPT1P7, RP11-277E18.2, UTY, NR1H3, RP1-149A16.16, ARMC8P1, BAAT, COG1, CH17-13I23.1, RP11-475I24.7, NANOGP7, RP11-139K1.2, MYCT1,
RP11-662I13.1, FER1L6, CDIN1, NOB1, RPL31P52, CTD-2195M18.2, KRT26, RP11-125O5.2, CCDC169-SOHLH2, NFIB, ZKSCAN2, COX4I1P1, ZC2HC1C, RP11-472I20.5, HNRNPA1P74, MMS22L, PEAR1, RPS23P2, ZFC3H1, ADPRM, KRT18P60, ING4, CD244, MYO1H, HIF3A,
MAGED2, UBA52P7, BCAN, CHST13, LYPLA1, WRAP53, SULT1A2, RP11-453O22.1, CDS2, MTPAP, RP11-96C23.11, FAM24B, FASTKD2, CYP3A4, C10orf95, RP11-193H5.7, AC079767.3, NANOS3, MMRN1, RANBP6, SNX33, RP11-534L6.3, HNRNPA1P19, SETP3, RP4-791C19.1,
DYNC1LI1, CDH5, GYG1, RP11-763B22.3, RPSAP2, SLAMF6, POU6F1, ARRDC3, MORN2, ASH2L, PYHIN1, PSPC1P2, RP11-548K12.6, PHYHD1, BCLAF3, CCDC102A, CHD8, PPP1R11P1, BST2, RNF113B, DBP, RP11-306I1.1, CTC-428G20.1, HOXA4, RP11-550F7.1,
RDH10, VPS45, MLLT3, IER5L, PGDP1, ZHX1-C8orf76, AHCYP4, GDI2P2, KRTAP4-16, PDE6B, EIF2S3, CHCHD2P9, NSUN3, SLC17A4, BSN, CLU, ZNF32, S100B, RPL7, ATP2C1, BRK1, SEZ6L2, ASB8, RP11-173E2.1, DOCK5,
MIPEPP3, EPHB1, MPL, WNT9A, RPS6P7, ANXA9, MCRS1, CEP70, ETFDH, PRPS1L1, EPHB6, LCA5L, AC073325.2, MFAP2, PA2G4P3, ACSL4, DOP1A, GDPD1, RP13-401N8.3, USF3, PGK2, SVOPL, JRKL, ITGB8, CLUHP3
